GO0020037 heme binding
Homo sapiens, miEAA, miRWalk GO mature

microRNAs (99):
- hsa-miR-1226-3p
- hsa-miR-148a-3p
- hsa-miR-143-3p
- hsa-let-7f-5p
- hsa-miR-3934-5p
- hsa-miR-128-3p
- hsa-miR-33a-5p
- hsa-miR-100-5p
- hsa-miR-320c
- hsa-miR-28-3p
- hsa-miR-1301-3p
- hsa-miR-130b-3p
- hsa-miR-181b-5p
- hsa-miR-1908-5p
- hsa-miR-550a-5p
- hsa-miR-181a-5p
- hsa-miR-196a-5p
- hsa-miR-98-5p
- hsa-miR-196b-5p
- hsa-miR-484
- hsa-miR-335-5p
- hsa-miR-877-3p
- hsa-miR-146b-5p
- hsa-miR-21-5p
- hsa-miR-31-5p
- hsa-miR-18a-3p
- hsa-miR-1-3p
- hsa-miR-183-5p
- hsa-miR-340-5p
- hsa-miR-708-5p
- hsa-miR-7-5p
- hsa-let-7a-5p
- hsa-miR-9-5p
- hsa-miR-92a-3p
- hsa-miR-615-3p
- hsa-miR-107
- hsa-miR-19b-3p
- hsa-miR-149-5p
- hsa-miR-24-3p
- hsa-miR-17-5p
- hsa-miR-192-5p
- hsa-miR-375-3p
- hsa-miR-93-3p
- hsa-miR-106b-3p
- hsa-miR-215-5p
- hsa-miR-296-3p
- hsa-miR-27b-3p
- hsa-miR-92b-3p
- hsa-miR-132-3p
- hsa-miR-155-5p
- hsa-miR-744-5p
- hsa-miR-122-5p
- hsa-miR-26a-5p
- hsa-miR-652-3p
- hsa-miR-423-5p
- hsa-miR-205-5p
- hsa-miR-373-3p
- hsa-miR-488-5p
- hsa-miR-769-5p
- hsa-miR-137-3p
- hsa-miR-26b-5p
- hsa-miR-103a-3p
- hsa-miR-455-3p
- hsa-miR-23b-3p
- hsa-miR-101-3p
- hsa-miR-99b-3p
- hsa-miR-30a-5p
- hsa-miR-766-3p
- hsa-miR-106a-5p
- hsa-miR-135a-5p
- hsa-miR-20a-5p
- hsa-miR-16-5p
- hsa-miR-760
- hsa-miR-422a
- hsa-miR-193b-3p
- hsa-miR-378a-5p
- hsa-miR-30b-5p
- hsa-miR-15b-5p
- hsa-miR-320a-3p
- hsa-let-7c-5p
- hsa-miR-10a-5p
- hsa-miR-25-3p
- hsa-miR-221-3p
- hsa-miR-34a-5p
- hsa-miR-195-5p
- hsa-miR-125b-5p
- hsa-miR-29a-3p
- hsa-miR-361-5p
- hsa-miR-124-3p
- hsa-miR-500a-3p
- hsa-miR-423-3p
- hsa-miR-324-5p
- hsa-miR-99a-5p
- hsa-let-7b-5p
- hsa-miR-148b-3p
- hsa-let-7e-5p
- hsa-miR-324-3p
- hsa-miR-186-5p
- hsa-miR-488-3p
